microRNA set: negative regulation of natural killer cell mediated cytotoxicity
Species: Mus musculus
Database: miEAA, miRPathDB GO Biological process mature

microRNAs (6):
mmu-miR-148a-3p, mmu-miR-148b-3p, mmu-miR-152-3p, mmu-miR-1960, mmu-miR-378a-3p, mmu-miR-509-5p
